FGF6 (Homo sapiens): relations recorded in MSigDB transcription factor motif sets

FGF6 has its expression controlled by AR; ATF1; ATF2; ATF3; BPTF; CREB1; FOXO4; HIF1A; IRF8; JUN; MAX; MEF2A; MYC; MYCN; PAX4; PDX1; PPARA; RXRA.